# Retinoschisis 1, X-Linked, Juvenile

Organism: Homo sapiens
Source: Harmonizome dataset DisGeNET Gene-Disease Associations
Set type: disease
Association: gene-disease associations curated from genetic association studies
Measurement: genetic association by data aggregation from genome-wide association and other genetic association studies

Genes (31):
ASXL1, ATRX, BRAF, CCND1, CD274, CD99, CDKL5, CDKN1A, CST3, DCTN4, ESR1, F10, GTF2H1, IL1B, IL5, IL6, KHDRBS1, NUP62, PAFAH1B1, RS1, SF3B1, SLC5A1, SQSTM1, STAT3, TET2,
THBS1, TLR4, TNF, TP53, VWF, YWHAE

Link: https://www.disgenet.org/browser/0/1/0/C3714753
